hyperprolactinemia
Xenopus tropicalis, Alliance of Genome Resources disease annotations

An acquired metabolic disease that has material basis in the presence of abnormally-high levels of prolactin in the blood.

Identifier: DOID:12700
Synonyms: HPRL; Hyperprolactinaemia; hyperprolactinemias; Inappropriate Prolactin Secretion; Inappropriate Prolactin Secretion Syndrome; pregnancy-related A-G syndrome
Parent terms: is a acquired metabolic disease; is a hyperpituitarism
Evidence codes: IEA electronic annotation

Associated genes (13):
- abcc3 (ATP binding cassette subfamily C member 3): marker via orthology, IEA based on Abcc3 (Rno)
- drd2 (dopamine receptor D2): marker via orthology, IEA based on Drd2 (Rno)
- gdnf (glial cell derived neurotrophic factor): implicated via orthology, IEA based on Gdnf (Rno)
- LOC100497196 (prolactin): marker via orthology, IEA based on Prl (Rno)
- LOC116408900 (progesterone receptor-like): implicated via orthology, IEA based on PGR (Hsa)
- pgr (progesterone receptor): implicated via orthology, IEA based on PGR (Hsa)
- prl (prolactin, gene 1): marker via orthology, IEA based on Prl (Rno)
- prl.2 (prolactin, gene 2): marker via orthology, IEA based on Prl (Rno)
- prlr (prolactin receptor): implicated via orthology, IEA based on PRLR (Hsa)
- slc6a3 (solute carrier family 6 (neurotransmitter transporter), member 3): marker via orthology, IEA based on Slc6a3 (Rno)
- srd5a1 (steroid-5-alpha-reductase, alpha polypeptide 1 (3-oxo-5 alpha-steroid delta 4-dehydrogenase alpha 1)): marker via orthology, IEA based on Srd5a1 (Rno)
- srd5a2 (steroid 5 alpha-reductase 2): marker via orthology, IEA based on Srd5a2 (Rno)
- th (tyrosine hydroxylase): marker via orthology, IEA based on Th (Rno)
